# Progenitor cell, Thymus

Organism: Homo sapiens
Source: CellMarker 2.0
Tissue: Thymus
Condition: normal

Marker genes (1):
- CD34 (CD34 molecule): experiment (PMID 32304633)

Cell Ontology: CL:0011026
Papers: Integrated scRNA-Seq Identifies Human Postnatal Thymus Seeding Progenitors and Regulatory Dynamics of Differentiating Immature Thymocytes. Immunity 2020 (PMID 32304633)
